Organism: Mus musculus
Source: miEAA, miRWalk GO mature

microRNAs (25):
- mmu-let-7b-5p
- mmu-miR-122-5p
- mmu-miR-124-3p
- mmu-miR-136-5p
- mmu-miR-149-5p
- mmu-miR-15a-5p
- mmu-miR-17-5p
- mmu-miR-181a-5p
- mmu-miR-190a-5p
- mmu-miR-19b-3p
- mmu-miR-223-3p
- mmu-miR-24-3p
- mmu-miR-26a-5p
- mmu-miR-297a-5p
- mmu-miR-301b-3p
- mmu-miR-30e-5p
- mmu-miR-324-3p
- mmu-miR-340-5p
- mmu-miR-34b-5p
- mmu-miR-362-5p
- mmu-miR-425-5p
- mmu-miR-541-5p
- mmu-miR-758-3p
- mmu-miR-7b-5p
- mmu-miR-9-5p

microRNA set: GO0016757 transferase activity transferring glycosyl groups
